# regulation of insulin receptor signaling pathway (GO:0046626)

Organism: Rattus norvegicus
Source: miEAA, GO Annotations indirect mature

microRNAs (3):
rno-miR-145-5p, rno-miR-290, rno-miR-338-3p
